GO term: corticotropin-releasing hormone binding
Species: Rattus norvegicus
Database: Gene Ontology annotations
Description: Binding to corticotropin-releasing hormone, a polypeptide hormone involved in the stress response. It is released by the hypothalamus and stimulates the release of corticotropin by the anterior pituitary gland.
Identifier: GO:0051424
Synonyms: corticoliberin binding; corticotropin-releasing factor binding; CRF binding; CRH binding
Parent terms: is a peptide hormone binding
Aspect: molecular function
Evidence codes: IBA biological aspect of ancestor; IDA direct assay; IEA electronic annotation; IPI physical interaction; ISO sequence orthology

Genes annotated directly (2):
- Crhbp (corticotropin releasing hormone binding protein): enables, IPI with Crh PMID:11572971; IDA PMID:14668969; IDA PMID:1846945; IEA; 2 more
- Crhr1 (corticotropin releasing hormone receptor 1): enables, IDA PMID:12942143; IBA
